lymphatic endothelial cell differentiation
Macaca mulatta, Gene Ontology annotations

The process in which a venous blood vessel endothelial cell acquires specialized features of a lymphatic vessel endothelial cell, a thin flattened cell that lines the inside surfaces of lymph vessels.

Identifier: GO:0060836
Parent terms: is a endothelial cell differentiation; part of lymph vessel development
Child terms with annotated genes: lymphatic endothelial cell fate commitment (2)
Aspect: biological process
Evidence codes: IEA electronic annotation

Genes annotated directly: involved in, IEA (4):
ACVRL1, PROX2, BMPR2, PROX1

Further genes annotated to more specific terms (1):
- NR2F2 (nuclear receptor subfamily 2 group F member 2)
